# regulation of cellular response to drug

Organism: Mus musculus
Source: miEAA, miRPathDB GO Biological process mature

microRNAs (2):
- mmu-miR-142a-5p
- mmu-miR-186-5p
